Chronic granulomatous disease
Homo sapiens, Enrichr library Rare Diseases GeneRIF ARCHS4 Predictions

Set type: genes associated with a disease
Resource: https://www.ncbi.nlm.nih.gov/gene/about-generif

Genes (200):
NCF4 AP5B1 SPI1 MOB3A PLEKHO1 STXBP2 PARP10 JAML BCL3 MAN2B1 EVI2B SLC15A3 FMNL1 ADORA2A GBP2 CYBA UNC93B1 VAV1 CD300LB CLEC4E MPEG1 CCR1 LSP1 LRRC25 C5AR1
NINJ1 PLEKHO2 ADCY7 CLEC7A RELB TYMP NADK HLA-DRB1 CORO1A ZC3H12A NCF1B SIPA1 MYD88 PLEK NCF1C RASGRP4 RPS6KA1 MYO9B ARRB2 IL17RA TNFRSF1B NOD2 NBEAL2 PRKCD SMAP2
LILRB1 ADA2 LAPTM5 CYTH4 SBNO2 SLC43A2 HCK IRF5 ARHGAP30 SIGLEC5 TNIP1 FGD3 IRF1 NPL GRN LILRB3 PPM1M SLC11A1 TNFRSF14 ELF4 LILRA1 ARHGAP9 SQOR WIPF1 IL6R
AMPD3 NLRC5 CD53 GNAI2 HK3 ARHGAP27 VSIR FERMT3 AQP9 LILRA6 SHKBP1 PIK3AP1 CD4 CSK PSTPIP1 TCIRG1 RELT STX11 GMIP PIK3R5 EFHD2 DOCK2 RASSF5 NCKAP1L HCLS1
IFI30 PTAFR FGR SIRPB1 ARHGAP45 ITGAM PLBD1 TGFB1 PTPN6 OSCAR HLA-E PPP1R18 SYK SIGLEC9 TBXAS1 RNF149 HLA-C MYO1F SH3BP1 WAS PARVG GPSM3 ITGAX ICAM3 TRIM25
TLR2 TAP1 EMILIN2 PIK3CD LILRB2 ADAM8 HRH2 FGD2 IL10RA ABTB1 DOCK8 MGAT1 LILRB4 FPR1 ARHGAP4 CCDC88B RAC2 ADGRE2 SIGLEC14 AKNA RHOG CTSS MX2 CFP LILRA2
ARAP1 TLR8 LYN RIN3 NCF2 APBB1IP SECTM1 ADGRE5 CDC42SE1 CASP4 LITAF STAT6 LCP2 VASP FCGRT NCF1 THEMIS2 LILRA5 CYTH1 AOAH TFEB SIRPB2 ALOX5 NFKB2 TNFAIP2
EHBP1L1 MYO1G PTPRE LGALS9 FCER1G PLCB2 LCP1 HLA-A APOBR HLA-B DPEP2 EHD1 TYROBP PILRA CEACAM3 ARHGAP25 DOK3 CD68 RNF19B NFAM1 SELPLG GRK2 CCR5 CSF2RB SASH3
